Organism: Rattus norvegicus
Source: Gene Ontology annotations
Aspect: biological process
Evidence codes: ISO sequence orthology; ISS sequence or structural similarity

Genes annotated directly (1):
- Sirt2 (sirtuin 2): involved in, ISS; ISO

GO term: cellular response to caloric restriction
Any process that results in a change in state or activity of a cell or an organism (in terms of movement, secretion, enzyme production, gene expression, etc.) as a result of a of caloric restriction, insufficient food energy intake.
Identifier: GO:0061433
Parent terms: is a cellular response to stress; is a response to caloric restriction
